Organism: Rattus norvegicus
Source: Gene Ontology annotations
Aspect: cellular component
Evidence codes: IDA direct assay; IEA electronic annotation; ISO sequence orthology; ISS sequence or structural similarity

Genes annotated directly (12):
- Piezo1 (piezo-type mechanosensitive ion channel component 1): located in, ISS; ISO
- Fchsd1 (FCH and double SH3 domains 1): colocalizes with, IEA | located in, ISO
- Sptbn1 (spectrin, beta, non-erythrocytic 1): located in, IEA; ISO
- Ocm (oncomodulin): located in, IDA PMID:16120789
- Spta1 (spectrin, alpha, erythrocytic 1): located in, IEA; ISO
- Calb2 (calbindin 2): located in, IDA PMID:16120789; IEA
- Myo1e (myosin IE): located in, IDA PMID:12486594
- Cib2 (calcium and integrin binding family member 2): located in, ISS; ISO
- Tmc2 (transmembrane channel-like 2): located in, IEA; ISO
- Pvalb (parvalbumin): located in, IDA PMID:16120789
- Calb1 (calbindin 1): located in, IDA PMID:16120789; IEA
- Snx9 (sorting nexin 9): colocalizes with, IEA | located in, ISO

Genes annotated directly: located in, ISO (4):
Kncn, Sptan1, Triobp, Piezo2

GO term: cuticular plate
A dense network of actin filaments found beneath the apical cell surface of hair cells, and into which stereocilia are inserted.
Identifier: GO:0032437
Parent terms: is a cellular anatomical structure; part of cortical actin cytoskeleton
